Organism: Homo sapiens
Source: DSigDB
Evidence: text mining of abstracts

Genes named with it (4):
- DENND2B (DENN domain containing 2B): PMID 21084520, 23337107, 23653046, 22327598, 21050425
- IARS1 (isoleucyl-tRNA synthetase 1): PMID 21421794, 21483852, 20190824, 22106209, 20176977, 22806444
- SLC9A6 (solute carrier family 9 member A6): PMID 23707691, 21483852, 20676403, 22083485, 22693778, 22397861
- SUMF2 (sulfatase modifying factor 2): PMID 24789179, 23535880, 23611629, 19833783, 21050425

Compound: Mupirocin
